GO term: negative regulation of hemoglobin biosynthetic process
Species: Macaca mulatta
Database: Gene Ontology annotations
Description: Any process that stops, prevents, or reduces the frequency, rate or extent of the chemical reactions and pathways resulting in the formation of hemoglobin, an oxygen carrying, conjugated protein containing four heme groups and globin.
Identifier: GO:0046986
Synonyms: down regulation of hemoglobin biosynthetic process; down-regulation of hemoglobin biosynthetic process; downregulation of hemoglobin biosynthetic process; negative regulation of haemoglobin biosynthesis; negative regulation of haemoglobin biosynthetic process; negative regulation of hemoglobin anabolism
Parent terms: is a negative regulation of macromolecule biosynthetic process; is a regulation of hemoglobin biosynthetic process; is a negative regulation of protein metabolic process
Regulates: negatively regulates hemoglobin biosynthetic process
Aspect: biological process
Evidence codes: IEA electronic annotation

Genes annotated directly (1):
- EIF2AK1 (eukaryotic translation initiation factor 2 alpha kinase 1): involved in, IEA
